Organism: Arabidopsis thaliana
Source: AGRIS AtRegNet (part 1 of 4)

DAP-seq targets, PMID 27203113 (10106):
MYB3, AT5G35660, AT1G20670, AT3G17110, AT5G57340, AT3G55430, sks12, AT4G13730, RAD5, AT4G33820, HMA1, AT1G15290, RLP7, ST4C, AT2G22460, AT4G35120, AT2G39210, RPS9, PARC6, AT5G18404, AT1G25420, TIL, SYP52, HAT1, CNGC11,
AT5G14940, AT3G48900, AT2G35736, AT5G38250, AT2G36410, FRO4, XRN3, AT3G27970, AT3G59480, AT3G53040, AT1G68110, AT5G48710, AT5G23155, CSY3, NHO1, ABCG40, GA20OX3, AT3G04390, AT2G42885, AT1G69330, AT1G79170, AT4G24710, LYK3, AT1G58220, AT1G64050,
AT3G60340, RDM1, AT3G01325, AT5G35310, AT4G02160, AT4G04230, BIO1, AT5G41830, VSR3, AT3G51130, AT5G47430, AT5G05140, AT5G49530, RA-5, TRM31, NAC048, AT4G09160, GRP17, GPAT6, AT5G38096, FHL, SBE2.2, AT5G37710, AT5G39530, FBA1,
AT3G18560, AT3G11405, AT3G11110, AT1G25230, PEI1, GPT2, AT4G08035, AT4G39986, HY2, TRZ1, AT5G48790, AT3G51238, AT2G16005, AT3G48660, SESA4, CSDP1, AT1G75388, LAC16, AT2G17556, AT1G26850, bZIP19, CEG, AT3G29796, AT4G02830, ROD1,
MLO8, NRPB3, AT3G57540, AT3G57830, GAMT1, AT5G42420, TLP4, ERA1, AT3G13857, PMEPCRA, SDH7, AT4G23364, XDH1, AT5G66290, AT5G47225, AT5G56610, ACYB-2, AT5G54930, AT5G12400, AT3G29630, AT3G27025, AGO1, XT2, GASA3, TUB3,
GGPS4, AT1G14686, AT1G60150, AT1G73760, AT2G20350, AT1G12160, AT2G07780, YUC9, AT1G24580, PC1, SDG38, ETT, AT3G18620, AT3G54000, EMB1586, PRP40B, AT4G29090, GAUT3, AT3G57400, emb2076, AT2G28270, AT2G39851, AT3G47543, CSR1, AT1G18735,
PCS1, AT5G03380, AT5G21050, ATCHX13, ELF6, EDA9, scpl31, AT1G47980, AT2G14850, AT5G01850, HVT1, CIPK9, AT5G52420, AT5G63350, IDH1, ARR4, AT1G62780, AT1G63820, ENODL1, AT1G26800, AT5G61910, AT3G14280, AT2G33847, GDPD3, AT1G68570,
HCS2, bHLH38, AT1G20480, AT4G36520, AT2G48075, ACR4, SRFR1, AT5G03995, CBL10, MSRB4, TOPP7, AT3G21215, AVA-P4, AT3G05980, MIR858a, ADT4, MYB113, SSP4b, AT1G78010, AT1G54550, WRKY11, AT3G20510, Prx37, AT1G24267, LBD13,
GA2OX2, FIM1, RHS12, AT2G35880, D6PKL1, AT1G54200, ASIL2, DEAR2, AT1G14570, AT5G28622, EMF1, CYP91A2, AT4G13960, AT1G75670, TTG2, AT5G47360, LACS8, AT5G41765, AT1G61480, PUMP1, AIL7, CYCB1;3, AT4G37290, AT3G20800, MSH6,
AT1G54500, ACR3, TGA7, AT2G21310, AT3G45420, AT4G38700, ERF4, AT5G20560, CER10, XIA, AT1G20540, AT1G51570, AT3G28280, AT2G37480, MIR822, AT4G32360, HBT, AT1G25360, PHB3, CYT1, AT1G80610, AT5G49743, AT1G52990, AT2G38240, AT5G57610,
AT5G17460, NHX1, PRA1.B3, AT2G03990, AT2G42900, AT1G73820, ORP2A, NAP1;4, AT2G30933, MAN6, AT1G57540, AT3G53402, AT5G56040, AT1G11370, AT5G22550, NF-YB13, IRX14-L, TOP3A, AT3G08680, AT1G78895, AT1G30921, AT4G13630, ATI1, AT3G63233, AT2G38660,
AT3G29736, AT3G19460, CALS1, Hsp70b, AT2G41905, cPT6, AT3G60780, AT2G43150, AT5G22180, AT2G28780, XIK, GGH2, NTRA, AT2G41730, AT5G50315, AT3G19025, TPR12, CYP710A1, CYP79F1, AT4G38670, AT5G09976, AT2G05450, AT1G10390, AT5G08090, LARP6a,
ROXY1, AT4G11730, AT4G32580, BON1, BBX8, CYP81D11, POP4, GRF1, AT2G10660, UGT72B3, AT1G56423, PP2CA, CKS, AT4G11040, AT4G35510, AT1G21520, SIP3, EIF2 ALPHA, PLDDELTA, AT1G51870, AT5G49110, AT1G74820, AT3G59580, MYB23, DOF2.4,
AT3G47940, AT5G10780, IMPA-7, Tic20-V, AtIPCS1, AT1G65280, AT1G65486, SETH5, AT5G27920, BPS1, ASL1, AT1G74150, BAN, ABCE2, ATP-PRT2, AT3G32050, FES1, AT3G25573, AOR, APG12B, AT5G24880, OLEO1, AT5G39770, AT4G35110, AT1G74780,
PID, AT3G50910, AT3G58410, AT5G44250, AT5G45580, RUP1, AT1G14390, AT5G10525, HB30, AT1G61688, AT5G24350, AT4G10540, AT3G54520, ACD1, AT1G30050, AT1G26930, ACS5, AT1G12150, AT2G35330, AT5G18600, AT1G64490, PUM22, HB-2, AT2G05510, AT1G13570,
DAZ1, AT3G28157, ARI6, ESR1, AT5G61670, PGL34, AT1G22440, NDA2, AT2G21630, BZIP28, AT4G01505, AT4G01700, AT4G32160, SMT3, PEX6, AT5G61450, AT5G13760, AT3G15980, AOX2, NRT2.2, AT3G54100, THO2, AT1G10770, AT1G49260, AT5G12980,
AT1G79060, OFP15, AT1G01800, AT5G13610, TUB8, DIC3, AT4G12450, AT5G61660, AT5G47900, AT2G38250, AT4G30450, AT4G24265, ASY2, AT2G45810, AT2G46000, AT5G15820, AT3G54410, AT4G24140, AT4G10220, AT1G71410, PME44, RPS17, AT2G31005, ATL4, FRS6,
SHN1, ChlAKR, AT2G40745, RGL3, AT5G10120, RAP2.1, CP5, AT4G14780, AT1G65050, AT5G03230, AT4G17612, ADC1, AT5G12060, AT3G02640, ALY2, TRM5, AT5G66985, KUP10, ABCB7, AT3G53950, SCL8, AT1G48750, AT1G68552, AT3G49150, AT5G08310,
HMGS, KCS3, SIP1, AT5G63620, LCR44, AT3G59440, AT5G01300, CRK39, MIR164c, SIM, AHL20, AT4G23420, AT3G15200, KCO2, AT5G48540, AT5G03810, AT1G05540, GATL7, AT1G27213, MRN1, ABCG26, MIR157b, AT4G24550, AT3G13880, AT5G26200,
AT2G27670, AT1G18270, AT1G35995, AT5G44080, PEX19-2, AT3G48080, VFB2, CSLA11, AT1G13640, CFM2, AT3G57280, AT5G44310, AT1G02460, AT3G25430, AQI, AT1G30390, XYL1, AT2G34330, PFK2, GLYI8, AT5G46000, CRK21, AT3G10080, LAC14, AT3G60238,
CPA, GATA15, AT4G35610, AT4G11845, AT3G02100, AT5G65920, FUS12, AT5G20000, WUS, AT1G11120, AT1G55290, RABG3c, AT5G13548, DOF6, AT5G49525, MAC5B, AT5G58150, AT3G46840, AT3G11150, AT1G76911, RIN13, TPS10, ELC, AT5G37950, LAC1,
AT2G25520, ICK1, AGC2-1, AT1G26911, AT3G54740, AT2G14660, CYP71B21, IQD19, AT2G48090, LECRKA4.3, AT5G56960, MIR169h, BGLU24, DPBF2, AT1G73970, AT1G31780, RABA1i, PDH-E1 BETA, CYP705A15, AT3G09930, AT5G23170, HSD3, GLR2.5, KUP5, AT3G59650,
RGL1, AT3G14380, PIL1, AT3G24670, AT3G13800, AT1G78560, RHA3B, AT5G45475, AT1G17600, AT5G02021, AT3G28940, BAM1, AT5G16090, AT4G32800, AT2G24230, AT5G66430, PSB27, SBT4.13, AT2G40560, AT1G32710, SCRL28, ERD14, AT1G20875, MUM2, AT3G09750,
AT3G48510, AT5G05220, CHX14, AT3G11830, AT4G32440, PAP6, AT3G62988, GLIP3, AT3G52055, AT1G78150, PSAE-2, AT5G59840, AT4G33970, CID12, PSEUDOSRKA, BGAL10, AT1G69760, AT2G14800, AT4G17453, AT2G12680, AT3G56010, AT4G38030, AT3G58860, AT3G19250, AT5G07760,
AT2G40770, AT5G40900, AT1G79470, BOP1, AT5G37360, QRT2, AT1G77250, AT3G02930, AT4G34960, AT1G76190, AT4G14310, AT5G58520, AT5G59330, AT1G30090, AT3G31955, KT5, AT5G53895, AT4G16560, AUF1, SK18, AT5G29060, IDD2, AT1G44830, AT3G17670, AT5G16920,
DSI-1VOC, AT3G17998, FUM2, AT2G35910, AT1G61770, PYL6, AT3G16350, AT3G63320, AT5G35340, SWEET14, scpl26, TPS7, AT5G65305, AT3G50010, AT1G73240, CYP705A5, AT4G29390, CAMS1, AT1G07135, AT3G57880, AT1G52615, PDE331, DET2, AT2G44430, PIL5,
AT3G18020, AT3G55720, AT5G01070, AT5G22090, AT5G23390, MIR168a, AT2G30090, AT5G56368, AT5G50175, CCMH, AT3G07350, AT2G04150, AT2G19930, UBP14, ADAP, AT5G50290, AT1G70500, AT3G61930, AT3G62080, SCRL21, AT3G44425, AT2G16490, FLK, AT5G43455, AT1G76590,
CYP77A5P, J11, MIRO3, AT4G08032, AT3G14870, OTS2, GBF1, AT1G18390, SDH1-2, AT1G21738, AT3G13190, ATCHR12, PD1, CHIL, EC1.1, SUVR4, AT4G27450, AT5G61610, FAP3, AT1G75190, AT4G07945, PTAC3, AT5G47540, AT5G10278, AT1G48670,
PP2-A14, AT1G69150, AT5G58750, MIR166e, LPPepsilon1, AT5G01790, AT3G45390, AT1G72460, AT3G42590, AT2G32060, AT5G58880, AT2G40680, SDG2, AT4G07390, AT1G76640, AT5G36210, AT3G18215, AT3G09570, SGR5, AT3G06440, AT3G55550, AT5G47090, AT3G47295, AT1G68360, ALY3,
OCT1, AT5G01732, PSBR, AT3G09980, ATLIG4, PBRP, AT1G23460, DDF1, AT5G02540, AT2G11600, AT5G20885, CAM7, AT3G10986, AT5G28491, AT5G18590, WPP2, VLN3, RBE, AT1G64142, AT2G01690, Rap2.6L, SCO1, AT3G18060, AT3G57157, GATL3,
ALDH2C4, DBR1, MEE20, UGT74E2, AT5G02460, AT4G14720, OS9, AT2G39640, AT2G21905, AT3G58610, AT1G07190, AT3G18210, AT1G13820, AT4G27530, AT2G38900, AT5G18180, AT3G07195, SDIR1, AT2G26355, AT5G57670, AT4G32250, PUX4, AT4G07917, RLK902, MIRO2,
KING1, AT1G46554, AT5G11420, AT4G16970, AT5G65290, AT4G16190, AT5G25400, ADG1, AT3G60510, AT5G35525, ENH1, AT1G43980, AT2G37750, WIP1, AT5G55320, CYP89A7, AT5G02690, AT3G60760, FEZ, AT3G19330, EXPA9, AT2G18690, AT4G37700, AT3G47000, ITPK1,
AT5G11242, PME1, AT1G26940, AT1G14730, AT1G02136, BUD2, AT4G15710, AT5G48200, Cand8, AT1G72100, MIOX2, AT1G02540, PETE1, ATH13, AT3G04840, AT2G18340, FZL, AT3G49890, CYP81D8, AT3G10910, PYL10, ARF19, NADP-ME4, AT4G32110, AT1G11480,
AT3G27450, IAA7, AT3G01230, MES19, AT5G53800, AT1G55410, AT1G73885, NPR4, PRR1, AT3G51990, AT5G49760, JR1, AT5G03590, MIR862, AT2G45412, AT1G62420, AT5G40340, AT2G29020, AT5G48657, LSH3, AT1G70790, HCT, AT2G44020, AGP6, AT1G22230,
MIR157d, CBSX6, AT2G28280, APRL7, AT4G32640, AT2G21720, NAC100, PDF2.1, SNX2a, AT3G46080, CYP71B23, COB, TPS11, AT3G05950, AT2G38465, AT2G03505, CYP76G1, AOX1A, AT3G43955, AT5G19190, AT1G77540, AT2G11320, AT3G20720, TEL1, VIP2,
IQD16, AT5G53340, AT3G14170, AT5G03890, AT2G11507, AT3G50895, RR18, AT2G13170, AT1G32360, AGP9, MIPS3, DOF4.7, BIG, CLE44, MAPKKK20, AT3G13070, AT5G27480, AT1G10380, AT3G12685, AT2G27660, AT1G59950, AT3G60690, TLP1, AT5G32825, AT5G27043,
AT4G16630, GAI, AT4G30250, AT5G49665, AT2G26520, CKX4, AT1G70820, AT2G29065, AT2G45630, AT5G64130, AT5G66860, AT1G48440, AT3G61185, AT5G54585, AT4G12100, AT3G44716, TRFL3, AT5G52850, AT1G36936, AT4G00905, ARF6, SPS2, AT2G43550, AT5G45240, ACS2,
GA20OX2, AT1G41810, AT1G72500, PHB5, HB6, AT3G25400, AT3G05620, AT3G45040, AT3G02242, AT5G65980, AT3G55960, EMB3101, AT4G12423, BDG1, PERK2, LOX4, STZ, AT4G13600, AT5G08110, HL, AT1G50580, AT2G34510, AT5G24080, AT1G35537, AT3G59620,
AT1G64710, bZIP3, GH9A4, AT3G52980, FMO GS-OX4, AN3, AT5G28672, UNE18, AT4G22250, AT3G04650, AT1G33700, AT3G06460, AT1G48820, AT3G29636, FBS3, AT2G19240, DME, NDPK2, AHG1, AT5G31923, TIP1;3, AT4G27840, AT1G77550, GTE4, NAC070,
MYB47, LCR54, NYE1, AT4G18520, NADP-ME3, PSB28, AT1G55700, AT2G38510, AT1G70420, RABA5b, UGT78D1, AT5G16860, CPD, AT3G13277, HB34, FTIP1, AT2G19806, AT1G77030, AT4G11900, AT1G10150, EME1A, AT1G72175, TT12, CHR38, UMAMIT34,
AT1G07580, BGLU17, AT4G30180, REN1, AT5G10320, AT3G26140, Hsp70-15, AT3G23570, TT5, NQR, AT1G06137, AT1G18990, AT5G66080, CHX3, AT3G13205, SBT4.12, AT5G14495, AT3G52302, AT5G25790, HAG1, ASB1, AT5G51950, ATL9, AT4G11580, AT2G39670,
LSM6B, TUB6, AT4G11320, AFO, AT1G15320, AT1G02405, PSAH-1, WIT1, DIM1B, AT4G03165, AT5G05570, AT4G20880, AT3G43830, AT3G48346, AT2G43630, PDIL1-5, AT3G22121, AT1G43140, AT4G37220, AT5G61510, ABCF5, AT2G28750, ERF2, AT1G53330, AT1G78030,
RGLG2, AT5G05190, AT1G11340, AT4G26130, TRFL6, ROPGEF2, MSRB5, AT1G80230, AT1G16750, AT4G19430, AT3G15605, REV7, AT2G45300, AT1G18700, AT5G09760, LCR11, U6-1, ARA-2, AT1G35330, AT1G78995, AT1G16860, AT5G64430, PNG1, SIB2, AT3G07840,
AT2G03130, AT3G02120, AT5G07360, PDIL1-3, scpl37, HCF152, AT5G35575, AT3G27095, AT4G38020, AT5G14120, AT3G09620, AT1G18120, AT3G14517, AT4G22980, ARO3, AT2G05580, AT3G16610, CRT1a, AT4G09890, AT5G26848, AT1G48405, ACDO1, LNG1, HVA22J, AT2G27180,
GTE3, AT5G46730, ZW2, TET9, AT1G77040, AT2G34360, OBE1, AT4G21895, AT3G56580, DCAF1, MURE, AT1G79950, ABCI1, AT5G09300, ACT11, AGD7, AT1G31950, EXPB3, FRO6, AT5G13181, AGO7, PEX22, AT1G18310, TPR2, AT2G05920,
AT4G06547, AT1G61930, AT1G08170, AT5G14840, scpl40, AT3G06870, AT3G55700, AT1G19600, AT59, AT4G16400, AT1G20920, AT3G19690, AT3G30460, AT5G08075, PMEPCRF, EMB2786, AT5G42090, AT1G67510, AT1G01640, AT2G37110, AT1G06580, AT3G56050, AT1G56120, AT5G09620, AT5G13225,
AT3G15430, AT3G02250, AT4G38140, AT2G44330, AT1G65032, CDF1, SRO4, AT3G03773, AT4G31330, AT3G62640, VPS9A, AT1G18070, NAC074, TEL2, AT5G50150, AT5G61950, AT1G68285, MEE55, GR1, AT5G36937, AT1G26690, AT1G66920, AT3G14431, AT5G56367, AT5G22490,
ABCB15, AT3G03272, AT2G03700, AT4G32920, ENODL17, WAG1, TBP2, AT1G78810, AT1G30814, AT2G24350, RHC1A, AT2G40004, ZDS, TKPR2, AT4G23490, PMAT1, AT2G46930, AT2G15760, AT3G30814, REV3, AT5G67140, AT1G76940, AT4G36430, CSLG1, AT5G33428,
AT3G29644, CRK14, AT3G62140, AT5G32925, ZIF1, AT5G22470, scpl38, AT5G66558, AT4G17920, AT1G53163, LAP6, AGL12, AT4G33740, AT2G47250, CML37, NAC083, AT2G23900, AT3G54780, NHX8, AT1G02470, AT4G04313, AT5G19970, ASG8, AT2G12160, CKB2,
ERO1, AT3G07760, OFP14, HSFA6B, SYP125, ELIP1, AT3G33530, TAC1, GRP9, AT3G20541, YCF37, AT5G58495, ABCG4, AT5G50361, AT3G01350, AT2G45720, AT2G07360, UCNL, AT5G14150, CLPB2, ATPXG2, AT5G37560, PUP19, AT5G49700, AT2G15440,
AT5G42232, OPT8, AT5G05530, HSP21, LON4, AT5G62370, AT1G14590, AT3G16180, SUC2, AT5G39490, HUA2, emb2735, AT1G66110, AT4G01150, AT2G24240, AT3G62528, ATSRL1, AT2G04700, EDM2, AHA10, AT1G01500, EMB2271, MES8, AT5G61530, LBD11,
AT5G14510, TPS5, Hrd1B, AT5G53900, AT5G01750, AT1G61840, AT1G55040, RABC2A, AT3G29110, WNK6, KAC2, UVR8, AT4G34290, AT1G20230, AT2G36810, AT4G31230, AT3G43060, CYP96A2, AtATG18a, AT3G21371, CP31B, AT4G30410, AT2G31610, UBP20, AT1G29630,
TET11, AT2G42970, AT1G33530, AT4G37380, AT5G32162, SAUR26, ABCC12, AT3G54680, AT2G40580, AtRZ-1c, CSP41A, AT2G21430, MYB0, AT4G33905, AT4G06565, AT2G45100, CUC2, LACS4, NAC099, LCR5, SAT32, FLA10, MO1, PER1, AT4G25030,
OPCL1, NAC103, AT1G71370, AT3G61260, AT5G28056, AT5G02960, BAP2, JAZ3, AT1G26190, Plsp2A, NAC075, AT3G13040, PLDP2, ATL2, AT2G16240, AT1G19140, AT3G57470, CHX20, SRC2, PERK10, AT5G10340, AT4G01895, AT5G47700, AT5G65650, AT2G20993,
AT4G11350, AT3G50780, AT5G33439, AT4G09790, AT2G19880, MYB1, AT4G33467, RTFL15, AT2G22320, AT4G02360, AT1G32120, AT1G70250, AT5G16380, DOF2, DOT1, MSL3, AT1G67570, AT3G23270, AT1G48953, AT2G38390, AT1G21140, AT1G02816, AT5G29070, AT3G01260, AT1G54820,
CNI1, AT1G71080, CAD9, ARA6, CYP77B1, AT1G69030, AT5G64600, G3Pp1, AT3G13965, AT3G25640, AT5MAT, AT1G25260, AT1G61890, AT1G54575, AT3G10470, AT3G60730, AT3G14595, AT2G37700, GASA1, AT1G06620, AT1G73120, AT3G22410, VFB1, TT10, AT5G58090,
CLPC1, AT1G34680, AT1G27690, AT2G31560, AT3G53990, AT1G11970, AT4G32285, BBX14, AT1G05060, AT4G09190, AT4G28706, AT4G27510, AT5G66240, AT5G04120, VIP3, AT5G43410, AT1G14240, AT2G33180, AT2G05720, AT2G10970, OBP4, KAK, AT2G38350, AT5G40382, AT4G13263,
AT1G63870, AT3G27390, CYP702A3, AT1G26250, AT4G25410, AT1G79630, ZFHD1, CAX3, AT4G36770, AT2G24390, ALPHA-SNAP1, ROC1, ZCF37, AT5G38540, AT4G30570, ALY1, AT5G12950, AT1G15830, GAD, SIB1, ELP1, ARF16, AT4G39360, AT5G41740, AT2G32275,
AT5G55180, AT3G60180, AT4G20080, SUT2, CSN6A, PS2, AT1G66850, AT1G21866, AT2G17600, MIR776, AT5G07675, AT4G38690, FD, AT5G40790, AT5G02660, AT5G47550, AT2G06060, AT4G11910, AT1G10340, AT2G11522, PRA1.B6, AT1G66553, BTI3, PAC1, AT1G18950,
AT2G18780, AT2G01175, DDB2, FRO1, NTMC2T6.2, AT2G41200, AT4G23820, GH9B18, RTFL14, LEA3, AT2G46220, RHM3, AT1G31772, SCAMP5, ADF8, DFL1, AT1G09680, AT3G59765, MYB59, AT4G10500, AT2G03080, AT2G29500, AT2G27315, AT2G15320, AT1G72820,
ACR6, AT1G70620, AT2G46640, AT5G45500, AT2G27950, HAT14, AT3G17365, ABCG6, FBH3, AT3G50380, GulLO6, AT3G47240, AT5G06040, SDG25, AT5G45605, SPL8, TBL19, AT4G12432, CCX4, AT1G80831, SDG4, AACT1, AT4G00030, AT1G70650, AT1G33680,
AT5G07860, ABCB26, AT1G71420, AT1G68670, AT1G28395, AT5G66150, AT5G66740, AT1G15670, TPK1, AT5G61800, SLO1, WIP3, LDL3, CPUORF47, TBP1, FH19, AT2G23710, AT1G70000, ABCG8, AT2G12730, AT5G03420, PSAH2, AT1G27050, SS3, AT1G22930,
ACA6, AT1G09660, SIEL, MYB90, RSL2, AT5G66580, AT3G53270, AT4G14230, AT3G19680, AT4G22240, AT3G12390, ACR8, AT3G32032, AT2G13720, RPT2b, AT1G20735, AT2G42425, AT4G24100, WRKY71, AT5G47740, AT1G22330, ERD2, AT3G02270, JAX1, AT2G20690,
AT1G56165, PTAC12, AT4G08038, AT5G43310, AT1G06135, AT2G34910, AT1G10350, AT2G25697, GRF4, AT1G61090, CYP707A3, FT, MMZ3, LBD31, AT1G06990, AT1G55820, AT1G66220, AT1G36622, AT1G01490, AT1G60480, AT2G20480, SLT1, AT5G20820, AT2G19270, ARI13,
DIS1, AT4G08022, NAC019, AT4G12740, AT3G03280, AT4G39760, IAA14, AT2G14288, AT5G05550, ATE1, AT3G15810, AT4G36530, AT1G71480, CAT6, AT1G29180, AT2G38010, AT4G03420, AT1G30150, IAA13, SAMBA, FEI2, AT2G27320, AT4G27120, AT1G27640, AT4G21705,
AT3G50337, UMAMIT9, GEX2, AT1G47920, RGL2, AT5G62910, XERO1, sks11, PKP-ALPHA, ELO3, AT4G26620, AT1G55265, AT1G18360, AT5G55670, AT1G23880, AT3G11510, AT5G25820, AT1G70782, AT5G67460, FAR4, AT3G56750, MAK10, AT4G15390, CYP86A7, AT1G33080,
AT3G43521, AT5G35073, CESA4, AT3G57600, ABCG41, AT3G29638, AT3G17830, AT4G39404, DAD1, AT5G40040, AT2G29654, AT1G66180, AT3G29776, AT2G11950, AT5G66800, KUP6, AT5G54410, pde194, AT1G33260, AT4G37080, AT1G70220, AT3G04150, AT1G06640, HSFA1E, AT5G22390,
AT4G18920, AT1G09220, ABIL1, iqd15, UGT75B2, SUMO1, AT2G46493, AT4G08340, AT5G57181, AT1G70360, AT2G28080, AT5G22580, AAE1, ATB' ALPHA, AT2G21080, AT1G02670, MYB98, AT1G47495, AT2G37780, AT2G21350, AT1G72780, STY1, AT3G26130, RXW8, AT2G34150,
F3H, CRA1, AT1G50870, AT1G76980, Lhca5, AT4G14020, AT5G64710, ATCSLA09, AT1G06070, AT4G24840, ACR1, ABCG42, AT5G49870, PDS3, D6PK, AT2G05040, AT5G61990, AT5G23930, AT5G49040, AT5G44894, AT5G45200, ATMIN7, AT1G67590, AT5G17980, AT2G45870,
AT5G42290, AT3G32091, PMR5, AT4G02820, AT4G34320, MBD9, GBF3, VAMP711, AT1G17230, AT3G20155, AT2G41870, LFY, PIN6, AT4G34600, AT5G24490, AT1G11660, AT1G13130, ECH2, AT2G05441, AT1G63100, ABI2, AT3G61117, AOC3, AT4G11911, AT5G14580,
AT5G50335, AT3G44700, AT4G04360, CYP705A30, SRG3, AT3G47250, AT1G08270, AT3G11460, AT1G41750, AT5G08570, AT4G11355, AT4G29110, AT1G73510, RD26, ERF1, AT5G46890, GPAT5, NAC032, SUA, AT5G22160, AT2G35120, AT4G19820, AT1G12810, APRL5, AT1G68490,
AT4G26380, SDG40, AT3G14067, CSY1, ESP1, AT3G01513, ATG3, AT1G71250, AT2G23060, AT1G74750, AFB4, AT3G05500, AT2G07180, AT3G32035, PIN3, UBQ10, AT1G08340, AT5G19810, FUS9, AT2G38180, GSL04, AT2G44830, AT1G01310, AT4G39720, NIT1,
AT1G56500, NF-YB2, AT1G12663, AT1G19835, AT1G13360, PEPC1, AT5G04480, AT5G55100, AT2G04610, AT4G16430, AT1G71530, CYP72A9, AT2G40995, AT1G55980, NAC001, HSP101, UNE5, AT1G60990, AT3G43750, AT2G27430, AT2G07000, AT4G18670, AT1G02074, AT3G61960, TUB7,
SNRK2.1, MYB28, AT5G46640, AT1G30070, PUM12, iqd32, AT1G77260, IYO, AT1G75140, AT3G22072, AT3G58510, AT4G01870, NAM, 4CL2, PLMT, DUF6, AT1G70949, ALDH3F1, AT1G35960, AT5G14970, AT1G21835, BLH1, AT4G28840, XRN4, AT2G25780,
AT1G61400, AT3G14360, NdhU, AT5G53220, AT2G42640, AT2G34620, AT3G15120, AT4G23103, IRX15, AT2G26780, NTL9, AT5G63180, RECQSIM, AT1G28815, AT4G28140, AT5G46874, PPCK1, AT4G25710, AT3G26890, AT5G01290, AT5G10700, AT2G41840, SD1-13, AT3G10530, AT1G63310,
AT4G14368, COAD, AT5G53790, AT2G45390, AT4G15061, AT2G23070, UGT80B1, AT3G49140, AT4G19980, AT1G77200, AT1G52190, AT5G11610, AT5G38975, PAD3, RR22, AT5G50760, RTFL16, HHP1, AT3G60290, YUC4, GolS1, TPS2, AT5G29635, PAP16, MPPBETA,
AT3G09630, AT1G70750, AT5G18310, CHX25, OZF2, NPSN13, AT1G36441, AT1G07440, AT1G66475, FNR1, AT5G14550, AT5G42440, AT3G02010, AT1G11520, UMAMIT25, AT2G42290, OTP86, ATML1, HTB4, AT1G74088, IRT3, PSKR2, AT1G67050, RGXT2, RTL1,
AT2G17064, PUM3, AT5G47229, TLP9, AT4G23050, NAC1, NGA3, AT2G24395, MP, DES-1-LIKE, AT2G12475, AT1G04290, AT5G60840, AT1G22810, SOB3, AT1G79300, AT2G03140, AT2G40270, AT4G32100, LARP1a, PAP21, SMU1, AT5G50180, P4H5, AT3G13370,
AT5G01870, ROPGEF3, AT2G06390, ABCB21, AT3G08960, AT2G44360, AT2G15020, ELI3-2, AT1G12470, HIPP20, AT5G46490, IAA19, AT3G55640, ACA2, ABCG13, AT2G43795, HEC1, AT2G21290, AT3G21945, AT5G51840, PUM20, JAZ8, AT2G22650, AT3G04903, ICK6,
AT5G24690, AT1G45063, AT2G30480, TOR, AT3G16555, BBX10, AT1G36185, AT1G43777, AT1G15140, AT1G64760, XT1, AT1G28700, AT5G23250, AT1G48800, AT1G69800, AT2G36030, AT2G36680, PSD, FRO7, AT4G39795, TPR15, HDG1, AT4G20310, AT5G35870, MAP65-5,
AGL44, TIC, AT1G70640, FKF1, AT2G39270, ROT4, AT1G19840, AT1G76970, AT1G79260, AT5G01990, C2, ATRAD17, AT5G65170, AT1G30300, AT3G50755, MYB3R-4, ARR9, AT4G15075, NIP7;1, AT5G10080, NGA1, AT4G27560, AT1G71760, MEE18, AT3G43315,
MGT4, AT3G15760, AT5G15040, WNK1, AT5G16640, AT3G62630, AT4G35370, AT3G62820, AT1G67400, AT5G31891, MC7, TNO1, TGA10, AT2G40081, AT3G18230, ABCI14, U3B, AT3G09550, AT3G01760, AT2G33705, PUB25, AT2G10710, AT1G05577, AT4G37480, LEA18,
AT1G22460, AT3G23420, AT3G54040, AT1G31030, AT4G19760, AT3G25450, KEA2, AT3G21965, DDB1B, AT2G20515, OZF1, ABCG25, AT3G51440, AT2G35615, AT4G29415, AT5G40590, AT1G25500, ACR10, AT1G19160, GGR, PSBP-1, PHT1;8, AT2G36780, AT1G49010, PERK13,
AT2G47440, PIP1;4, HB53, XIH, RALFL19, FMO, AT4G15820, AT2G31010, AT4G11610, AT5G42010, AT2G42910, NAC067, AT5G24970, AT1G72800, PUB18, CKA2, FMO GS-OX3, AT3G62450, AT3G52800, AT5G14690, AT2G17920, CHIA, AT1G08940, AT1G77640, OFP7,
RALFL33, CBL6, BEL10, RLM3, AT2G25625, AT2G44735, AT2G43090, MBP1, DHAR3, AT2G26750, ROPGEF1, AT5G14860, AT4G17310, SCRL23, E1 ALPHA, PMSR4, AT3G51050, AT3G27884, GPAT4, DGK1, AT5G47180, RCAR3, AT1G73875, SPDS1, AT3G15640,
VPS24.1, GH9A3, AT4G34560, AT3G32387, RABA1g, AT4G36150, AT3G46875, ASG7, ATC, AT5G23820, CNGC13, CERK1, AT5G14890, RR10, AT1G26240, AT1G06210, PMH1, AT1G37080, AFH1, AT4G23120, AT5G15175, AT1G35516, SDH2-1, FIB2, AT3G49330,
PnsL4, ADR1, AT5G46460, AT2G03690, ELM1, AT4G16830, AT2G25640, AT3G17580, AT4G00890, AT2G02700, ABCB16, AT5G08220, AT5G57950, AT2G21860, AT1G77060, AT1G17360, PAP3, AT1G33890, SAUL1, LBD40, AT3G19920, AT1G61030, AT5G08480, SADHU2-1, IDL3,
FADA, AT4G14260, COPT1, UGT78D2, AT1G19485, AT4G24015, AT2G42920, ATBRXL2, RSZ22, AT2G18917, LNG2, AT1G19900, AT1G50080, AT3G61826, DREB2C, AT1G08870, RPL12-B, AT1G08670, JMT, AT5G02350, AT1G07200, AT2G10260, CHX15, LOV1, AT3G52110,
AT4G22870, AT2G32020, AT4G15160, LCR16, NAI1, AT4G13210, AUX1, YUC5, AT4G31140, AT1G26771, AT4G30350, MOR1, AT3G08840, TRM25, NDL2, AT1G68905, AT5G23280, AT4G00500, AT2G16900, TAF4, ATECP31, AT1G64065, AT4G36960, CYP81F4, KUF1,
CAT1, AT4G26910, LAZ5, AT5G03980, AT3G07180, AT1G41755, NSH4, AT1G44510, AT5G38960, AT3G23910, OBP1, AT4G31290, AT5G05720, AT4G34588, JLO, AT3G61980, AT5G54920, AT1G32650, AT1G49000, AT5G27760, PIL2, AT1G52110, AT1G53340, AT1G07020, AT1G05380,
AT1G13990, AT1G60060, JAC1, TOPP5, AT3G23960, SVB, CAF1a, AT3G57680, CYP705A17P, AT2G46560, AT5G51812, AT3G05130, AT1G06148, SEC, FAP1, AT5G55135, ABCI11, ATTPPA, AT5G14650, AT5G28760, AT1G77525, CCC1, ROP10, MSL4, DRM2,
NSP5, AT5G26080, XTH17, PAB4, AT3G45230, AT1G01250, AT3G42200, AT1G07128, ECT8, HVA22A, MLO1, ECA4, RHA1, XBAT34, AT1G22690, ZIP9, AT5G64250, LOB, AT2G03740, AT5G37900, AT4G28020, EMB1241, AT1G76000, AT5G20670, EMB1873,
CRT1b, AT1G18280, SULTR3;1, AT4G10050, AT5G22340, CRF1, ALF4, AT2G47560, DWF1, AT3G05640, IRX14, AT1G79070, PLAT3, CYCT1;3, UGT73C2, AT4G12270, AT1G15590, AT4G26450, AT1G35610, AT3G15470, YUC3, MYB86, AGD9, FLP1, ATNTT2,
SHT, AT1G02813, AT1G64140, AT1G27470, EXO70F1, CHX24, CRF4, ASL15, MSR1, GPX6, HYH, IBH1, ACA3, AT4G15740, CEL3, AT1G21670, AT1G49800, AT2G18162, AT1G07080, GSTU18, AT1G03700, ENT6, AT2G04200, AT3G27330, IMD1,
AT4G24090, EXPA2, CYP72A11, AT1G66020, HSP17.6II, SOS5, AT3G09000, AT3G23020, SAG20, AT2G06125, WRKY42, RR21, AT3G59950, AT3G29310, AT2G14810, DAW1, EMB2771, SPS1, PUB23, scpl48, CYP71B22, AT4G17098, AT1G43171, AT3G56220, HTA7,
EXL3, IP5PII, AT1G80170, AT1G11470, NAP, SLO2, AT4G28010, AT5G55560, AT3G51940, AT3G48195, AT5G17190, AT1G67020, AT-HSFB2B, PYL3, SUB, AT1G08592, GSTF9, AT2G13960, ATL15, AT3G05425, AT3G45450, AT1G21940, AT5G51360, AO, ATG8G,
CEF, AT2G30930, AT5G23910, WOL, AT2G36950, AT3G63220, AT3G17070, MAX2, AT3G03670, MPK7, AT2G36130, AT2G45600, TT4, AT5G46440, MIR867, AT1G23070, AT2G26050, AT2G23100, AT1G71866, AT5G03660, FAD6, AT1G64150, AT1G19310, BETA-TIP, AT2G35380,
AT5G16410, LCR72, AT3G05510, AT4G05584, MGH3, SCRL18, NKS1, IAA12, SPL1, AT1G25400, AT1G69485, LCR32, AT5G48020, AT4G19095, GPRI1, DTA2, AT1G64470, RNEE/G, AHL18, AT5G07490, AT5G22210, AT3G03730, OPT3, HEXO3, MIPS1,
RHD3, HAT3.1, AT1G10590, AAE3, AT5G42740, AT4G19180, POD1, AT4G05490, PEX11D, AT3G56275, AtSPO22, AT5G58450, AT2G30060, AT5G57130, ERD10, MSRB2, AT5G40800, AT5G05710, AT4G21020, AT4G30872, AT5G46910, CLE26, AT4G26940, AT3G29190, RPK1,
AT1G30700, NDB4, AT3G13700, AT1G42650, AT1G69252, AT1G20790, AT2G02160, AT4G31570, AT2G30660, AT3G06019, AT1G72490, AT3G44713, EIF3B-2, AT3G26590, AT1G18460, PMAT2, AT2G15840, AT1G19040, DRNL, AT1G21528, GH9B13, AT2G19180, AT5G26630, AT3G14330, CLE9,
MLH3, CRU3, LUP5, AT1G11230, CML23, GLDP2, EULS3, AT1G29380, AT5G03285, AT3G10595, AT3G32980, CXXS1, AT3G59850, PAO1, AT1G19030, ALDH3I1, RBL, AT1G01760, AT4G26310, AT5G01940, NSH3, AT1G74458, AT1G11210, AT4G31170, AT4G39860

Transcription factor: BIM2 (AT1G69010)
